Organism: Homo sapiens
Source: miEAA, GO Annotations indirect mature

microRNAs (322):
hsa-miR-1-3p, hsa-miR-101-3p, hsa-miR-101-5p, hsa-miR-103a-3p, hsa-miR-106b-5p, hsa-miR-107, hsa-miR-1178-5p, hsa-miR-1182, hsa-miR-1185-5p, hsa-miR-1197, hsa-miR-1207-3p, hsa-miR-1207-5p, hsa-miR-122-5p, hsa-miR-1227-5p, hsa-miR-122b-3p, hsa-miR-124-3p, hsa-miR-1249-5p, hsa-miR-1252-3p, hsa-miR-1255a, hsa-miR-1255b-5p, hsa-miR-126-3p, hsa-miR-1266-5p, hsa-miR-1273h-5p, hsa-miR-1276, hsa-miR-1277-5p,
hsa-miR-128-1-5p, hsa-miR-128-2-5p, hsa-miR-1285-3p, hsa-miR-1286, hsa-miR-1303, hsa-miR-130b-3p, hsa-miR-1322, hsa-miR-133a-3p, hsa-miR-133b, hsa-miR-1343-5p, hsa-miR-136-5p, hsa-miR-137-3p, hsa-miR-141-3p, hsa-miR-142-3p, hsa-miR-142-5p, hsa-miR-144-3p, hsa-miR-146a-5p, hsa-miR-147b-3p, hsa-miR-149-3p, hsa-miR-149-5p, hsa-miR-1538, hsa-miR-155-5p, hsa-miR-16-1-3p, hsa-miR-16-5p, hsa-miR-17-5p,
hsa-miR-183-3p, hsa-miR-185-5p, hsa-miR-186-5p, hsa-miR-18a-5p, hsa-miR-18b-5p, hsa-miR-1909-5p, hsa-miR-190a-3p, hsa-miR-1914-3p, hsa-miR-1915-5p, hsa-miR-193b-3p, hsa-miR-194-5p, hsa-miR-195-5p, hsa-miR-196a-3p, hsa-miR-200a-3p, hsa-miR-204-5p, hsa-miR-206, hsa-miR-20a-3p, hsa-miR-20a-5p, hsa-miR-20b-5p, hsa-miR-21-3p, hsa-miR-211-3p, hsa-miR-2110, hsa-miR-2115-3p, hsa-miR-214-3p, hsa-miR-216a-5p,
hsa-miR-216b-3p, hsa-miR-218-1-3p, hsa-miR-218-5p, hsa-miR-223-3p, hsa-miR-224-5p, hsa-miR-2276-5p, hsa-miR-2392, hsa-miR-23b-3p, hsa-miR-25-3p, hsa-miR-26a-2-3p, hsa-miR-26a-5p, hsa-miR-26b-5p, hsa-miR-29a-3p, hsa-miR-29b-3p, hsa-miR-29c-3p, hsa-miR-300, hsa-miR-302b-5p, hsa-miR-302c-3p, hsa-miR-302c-5p, hsa-miR-302d-5p, hsa-miR-302f, hsa-miR-3074-3p, hsa-miR-30a-5p, hsa-miR-30b-3p, hsa-miR-30b-5p,
hsa-miR-30c-1-3p, hsa-miR-30c-2-3p, hsa-miR-30c-5p, hsa-miR-30d-5p, hsa-miR-30e-5p, hsa-miR-3127-5p, hsa-miR-3133, hsa-miR-3150a-3p, hsa-miR-3162-3p, hsa-miR-3175, hsa-miR-3187-3p, hsa-miR-3187-5p, hsa-miR-32-3p, hsa-miR-32-5p, hsa-miR-3202, hsa-miR-320a-3p, hsa-miR-324-3p, hsa-miR-328-5p, hsa-miR-330-3p, hsa-miR-33a-5p, hsa-miR-33b-5p, hsa-miR-34a-5p, hsa-miR-3605-5p, hsa-miR-3606-3p, hsa-miR-361-5p,
hsa-miR-3612, hsa-miR-3616-5p, hsa-miR-3622b-5p, hsa-miR-363-3p, hsa-miR-365a-3p, hsa-miR-365b-3p, hsa-miR-3660, hsa-miR-3665, hsa-miR-367-3p, hsa-miR-3675-5p, hsa-miR-3679-5p, hsa-miR-3680-3p, hsa-miR-3681-5p, hsa-miR-3686, hsa-miR-3689a-3p, hsa-miR-3689b-3p, hsa-miR-3689c, hsa-miR-369-3p, hsa-miR-3692-5p, hsa-miR-374a-3p, hsa-miR-374a-5p, hsa-miR-374b-5p, hsa-miR-374c-5p, hsa-miR-375-3p, hsa-miR-377-3p,
hsa-miR-381-3p, hsa-miR-383-5p, hsa-miR-3914, hsa-miR-3918, hsa-miR-3934-5p, hsa-miR-3977, hsa-miR-425-3p, hsa-miR-4253, hsa-miR-4260, hsa-miR-4270, hsa-miR-4280, hsa-miR-4306, hsa-miR-4311, hsa-miR-4325, hsa-miR-4326, hsa-miR-4435, hsa-miR-4436a, hsa-miR-4441, hsa-miR-4446-5p, hsa-miR-4468, hsa-miR-4469, hsa-miR-448, hsa-miR-4509, hsa-miR-450a-2-3p, hsa-miR-450b-5p,
hsa-miR-4518, hsa-miR-4526, hsa-miR-4635, hsa-miR-4644, hsa-miR-4686, hsa-miR-4691-5p, hsa-miR-4699-3p, hsa-miR-4701-5p, hsa-miR-4712-3p, hsa-miR-4720-3p, hsa-miR-4724-3p, hsa-miR-4728-5p, hsa-miR-4735-3p, hsa-miR-4736, hsa-miR-4744, hsa-miR-4745-3p, hsa-miR-4747-5p, hsa-miR-4755-5p, hsa-miR-4760-5p, hsa-miR-4762-3p, hsa-miR-4763-3p, hsa-miR-4766-5p, hsa-miR-4795-5p, hsa-miR-483-3p, hsa-miR-483-5p,
hsa-miR-484, hsa-miR-486-3p, hsa-miR-488-3p, hsa-miR-491-3p, hsa-miR-5000-3p, hsa-miR-5006-3p, hsa-miR-5011-5p, hsa-miR-507, hsa-miR-513a-3p, hsa-miR-513c-3p, hsa-miR-5187-5p, hsa-miR-5189-5p, hsa-miR-5194, hsa-miR-5196-5p, hsa-miR-519d-3p, hsa-miR-520d-3p, hsa-miR-520f-3p, hsa-miR-542-3p, hsa-miR-548ad-3p, hsa-miR-548at-5p, hsa-miR-548av-5p, hsa-miR-548k, hsa-miR-548n, hsa-miR-548s, hsa-miR-556-3p,
hsa-miR-557, hsa-miR-5572, hsa-miR-5585-3p, hsa-miR-5587-5p, hsa-miR-5589-3p, hsa-miR-5590-3p, hsa-miR-561-3p, hsa-miR-5680, hsa-miR-5681a, hsa-miR-5692b, hsa-miR-5692c, hsa-miR-5694, hsa-miR-570-3p, hsa-miR-5700, hsa-miR-573, hsa-miR-574-3p, hsa-miR-576-5p, hsa-miR-577, hsa-miR-582-3p, hsa-miR-582-5p, hsa-miR-583, hsa-miR-586, hsa-miR-588, hsa-miR-605-3p, hsa-miR-6071,
hsa-miR-6073, hsa-miR-608, hsa-miR-6081, hsa-miR-612, hsa-miR-6124, hsa-miR-624-3p, hsa-miR-642a-5p, hsa-miR-650, hsa-miR-6504-3p, hsa-miR-6507-5p, hsa-miR-651-3p, hsa-miR-6513-3p, hsa-miR-6515-5p, hsa-miR-652-3p, hsa-miR-655-3p, hsa-miR-661, hsa-miR-6721-5p, hsa-miR-6730-5p, hsa-miR-6731-5p, hsa-miR-6738-5p, hsa-miR-6749-3p, hsa-miR-6754-5p, hsa-miR-6757-5p, hsa-miR-6760-5p, hsa-miR-6762-5p,
hsa-miR-6763-5p, hsa-miR-6779-5p, hsa-miR-6780a-5p, hsa-miR-6782-5p, hsa-miR-6785-5p, hsa-miR-6788-5p, hsa-miR-6792-3p, hsa-miR-6797-5p, hsa-miR-6799-5p, hsa-miR-6807-5p, hsa-miR-6810-5p, hsa-miR-6825-5p, hsa-miR-6845-5p, hsa-miR-6849-5p, hsa-miR-6857-5p, hsa-miR-6860, hsa-miR-6862-5p, hsa-miR-6877-5p, hsa-miR-6882-3p, hsa-miR-6883-3p, hsa-miR-6883-5p, hsa-miR-6885-5p, hsa-miR-6892-3p, hsa-miR-7-5p, hsa-miR-7106-5p,
hsa-miR-7150, hsa-miR-7515, hsa-miR-766-5p, hsa-miR-7847-3p, hsa-miR-7849-3p, hsa-miR-7852-3p, hsa-miR-8054, hsa-miR-8061, hsa-miR-8062, hsa-miR-8063, hsa-miR-8085, hsa-miR-885-5p, hsa-miR-887-5p, hsa-miR-888-3p, hsa-miR-92a-3p, hsa-miR-92b-3p, hsa-miR-93-3p, hsa-miR-93-5p, hsa-miR-939-3p, hsa-miR-939-5p, hsa-miR-940, hsa-miR-9500

microRNA set: regulation of lamellipodium assembly (GO:0010591)
